Organism: Homo sapiens
Source: Harmonizome
Gene-disease associations curated from genetic association studies

retinal detachment; vitreoretinopathy, proliferative: LST1, LTA, NCR3, TNF
  disease cluster belonging to disease group vision (Genetic Association Database)
cadasil; cardiovascular diseases; hypertension; migraine disorders: NOTCH3
  disease cluster belonging to disease group cardiovascular (Genetic Association Database)
multiple organ failure; pancreatitis: ADIPOQ
  disease cluster belonging to disease group unknown (Genetic Association Database)
diabetes mellitus type ii; diabetes mellitus, type 2; diabetic angiopathies; hypertension; insulin resistance: PPARG
  disease cluster belonging to disease group metabolic (Genetic Association Database)
scad deficiency: ACADM
  Short-chain acyl-CoA dehydrogenase (SCAD) deficiency is a very rare inborn error of mitochondrial fatty acid oxidation characterized by variable manifestations ranging from asymptomatic individuals (in most cases) to those with failure to thrive, hypotonia, seizures, developmental delay and progressive myopathy. (Orphanet Rare Disease Ontology, Orphanet_26792)
nephropathy development: ACE
  disease cluster belonging to disease group renal (Genetic Association Database)
common variable immunodeficiency; cytomegalovirus infections; graft vs host disease; hematologic diseases; recurrence: IFNG
  disease cluster belonging to disease group infection (Genetic Association Database)
early onset alcoholism/substance abuse.: MAOA
  disease cluster belonging to disease group other (Genetic Association Database)
schizophrenia; suicide: HTR2A
  disease cluster belonging to disease group psych (Genetic Association Database)
birth weight; placental weight: HLA-G
  disease cluster belonging to disease group reproduction (Genetic Association Database)
familial exudative vitreoretinopathy: FZD4
  A retinal vascular disease characterized by the prevention of blood vessel formation at the edges of the retina and the hemorrhage of the blood vessels in the retina. (Human Disease Ontology, DOID_0050535)
breast neoplasms; chromosome breakage; mammary neoplasms: BRCA1, BRCA2
  disease cluster belonging to disease group cancer (Genetic Association Database)
thrombosis, deep vein; pulmonary thromboembolism: F2, F5, MTHFR
  disease cluster belonging to disease group cardiovascular (Genetic Association Database)
chronic renal failure; diabetes mellitus; glomerulonephritis; kidney failure, chronic; nephrosis: TNF
  disease cluster belonging to disease group unknown (Genetic Association Database)
digestive system abnormalities; hirschsprung disease: EDNRB, RET
  disease cluster belonging to disease group unknown (Genetic Association Database)
glucose metabolism disorders: ADM
leukemia, acute myelogenous: JAK2
hormone levels: CYP17A1
  disease cluster belonging to disease group metabolic (Genetic Association Database)
angiomyolipomas, renal: IFNG
  disease cluster belonging to disease group cancer (Genetic Association Database)
atherosclerosis, coronary; diabetes, type 2; lipoprotein: PPARA
  disease cluster belonging to disease group cardiovascular (Genetic Association Database)
arthritis, rheumatoid; osteoporosis; rheumatoid arthritis: VDR
  disease cluster belonging to disease group immune (Genetic Association Database)
coronary disease; coronary heart disease; diabetes mellitus: ADH1B, ADH1C, ADH7, ALDH1B1, ALDH2
  disease cluster belonging to disease group cardiovascular (Genetic Association Database)
triglycerides; obesity: CAPN10
  disease cluster belonging to disease group metabolic (Genetic Association Database)
colorectal adenomatous polyps and adenocarcinoma: DNMT3B
  disease cluster belonging to disease group cancer (Genetic Association Database)
colorectal cancer, nonpolyposis: CCND1
  disease cluster belonging to disease group cancer (Genetic Association Database)
diabetes, type 2; hypertension; insulin: SOD3
  disease cluster belonging to disease group metabolic (Genetic Association Database)
adenocarcinoma; carcinoma, squamous cell; endometrial neoplasms: CYP17A1
  disease cluster belonging to disease group cancer (Genetic Association Database)
cholesterol, hdl; cholesterol, ldl; lipids: APOB
  disease cluster belonging to disease group metabolic (Genetic Association Database)
body mass; glucose: AGRP
  disease cluster belonging to disease group metabolic (Genetic Association Database)
serum lipoprotein lipid and apolipoprotein levels: LRP1
  disease cluster belonging to disease group metabolic (Genetic Association Database)

Collection: GAD Gene-Disease Associations
